# ZNF37A

Organism: Homo sapiens
Source: miEAA, miRTarBase mature

microRNAs (22):
hsa-miR-1224-3p, hsa-miR-125a-3p, hsa-miR-1299, hsa-miR-335-3p, hsa-miR-335-5p, hsa-miR-3606-3p, hsa-miR-378a-5p, hsa-miR-3934-5p, hsa-miR-4639-5p, hsa-miR-5007-3p, hsa-miR-5093, hsa-miR-513a-3p, hsa-miR-513c-3p, hsa-miR-526b-5p, hsa-miR-539-5p, hsa-miR-578, hsa-miR-580-3p, hsa-miR-6128, hsa-miR-6790-3p, hsa-miR-6821-3p, hsa-miR-764, hsa-miR-875-3p
